Organism: Arabidopsis thaliana
Source: Plant Cistrome DAP-seq (O'Malley et al. 2016)
Assay: DAP-seq on native, methylated leaf genomic DNA
Peaks: 483
Target rule: peak summit from 1,000 bp upstream to 200 bp downstream of the gene start

Genes with a peak near their start (116):
ABCA7, AGP9, AHP2, AOP1, AT1G04000, AT1G07760, AT1G10220, AT1G10390, AT1G13000, AT1G13010, AT1G14040, AT1G19720, AT1G21960, AT1G23300, AT1G26540, AT1G26550, AT1G27820, AT1G28590, AT1G33320, AT1G34046, AT1G34500, AT1G34750, AT1G36730, AT1G36732, AT1G42960,
AT1G44160, AT1G47946, AT1G51370, AT1G63870, AT1G79470, AT2G01023, AT2G03250, AT2G05765, AT2G07687, AT2G08986, AT2G12977, AT2G13125, AT2G15270, AT2G16668, AT2G23020, AT2G25480, AT3G01085, AT3G06340, AT3G11310, AT3G11395, AT3G22580, AT3G23060, AT3G23270, AT3G28310, AT3G29580,
AT3G32036, AT3G42050, AT3G47580, AT3G51870, AT3G51980, AT3G51990, AT3G62790, AT4G00130, AT4G02540, AT4G06536, AT4G08230, AT4G08460, AT4G08510, AT4G08570, AT4G15270, AT4G19510, AT4G21660, AT4G29250, AT4G38860, AT5G01210, AT5G11310, AT5G11930, AT5G14770, AT5G24206, AT5G26160,
AT5G27230, AT5G35680, AT5G35735, AT5G41120, AT5G58540, AT5G66817, ATG18B, CCB3, CHX18, CPL1, CRCK3, CYC3B, CYP71A18, DEAR3, ERS, FDH, GONST4, IBR5, KCO3, MIR405d, MNS3, nMAT1, pEARLI4, PFK2, PGI1,
PHP, POD1, PRA1.A3, RABC2A, RPT6A, SARK, SDH4, SIRANBP, TAR1, TMN6, UGT71B5, UPL4, VAP27-1, VSP2, WRKY3, XEG113

Regulon: ARF16 binding targets
Family: ARF
Product: auxin response factor 16
GEO sample: GSM1925137
